# Acyl chain remodelling of PC

Organism: Homo sapiens
Source: miEAA, miRPathDB Reactome mature

microRNAs (1):
- hsa-miR-6885-3p
